# neutral, basic amino acid:sodium:chloride symporter activity

Organism: Sus scrofa
Source: Gene Ontology annotations
Aspect: molecular function
Evidence codes: IBA biological aspect of ancestor

Enables the transfer of a solute or solutes from one side of a membrane to the other according to the reaction: neutral/basic amino acid(out) + Na+(out) + Cl-(out) = neutral/basic amino acid(in) + Na+(in) + Cl-(in).

Genes annotated directly (1):
- SLC6A14 (solute carrier family 6 member 14): enables, IBA

Identifier: GO:0015374
Parent terms: is a amino acid:sodium symporter activity
